# PMC3369932-pgen.1002751.s026.pdf-7-NCOA3 NCOA3

Organism: Homo sapiens
Source: Enrichr library Rummagene transcription factors
Set type: gene sets mined from supplementary tables of open-access papers
Resource: https://rummagene.com/

Genes (29):
ETV5, IGF1R, LARP4B, MPHOSPH9, USF1, ARHGDIA, AGPAT3, PHACTR2, FBXO11, SYMPK, UTP14C, TWF1, UTP14A, CALD1, HS6ST3, NRP2, NFIX, FNDC3A, TM9SF3, FANCM, ASPM, UBN2, EPB41L2, KRAS, ZBTB35,
PDLIM5, LNPEP, CSPP1, ANKRD11

Study: PMC3369932
